# retinitis pigmentosa 70

Organism: Danio rerio
Source: Alliance of Genome Resources disease annotations
Evidence codes: IEA electronic annotation

A retinitis pigmentosa that has material basis in mutation in the PRPF4 gene on chromosome 9q32.

Associated genes (1):
- prpf4 (pre-mRNA splicing tri-snRNP complex factor PRPF4): implicated via orthology, IEA based on PRPF4 (Hsa)

Identifier: DOID:0110392
Synonyms: PRPF4-related condition; RP70
Parent terms: is a autosomal dominant disease; is a retinitis pigmentosa
